Kinase: UHMK1 (U2AF homology motif kinase 1)
Species: Homo sapiens
Database: KEA3, GTEx.coexp library
Content: genes co-expressed with the kinase across GTEx samples

Co-expressed genes (300):
UCHL5, NAP1L1, MARS2, POLR3G, LYRM7, PSMD10, RAB3C, NRAS, HMGB3, SUMO3, ACTR6, MMD, PNPLA8, GRSF1, MRPL19, GTPBP10, SNRNP27, HSPA9, RANBP6, NCBP2, BTF3L4, AGPAT5, NKIRAS1, RAN, TMEM268,
TRAF3, DCTN4, VBP1, UBE2V2, GON7, SH3KBP1, CBX3, RFK, PTPN11, SUMO1, CEP20, C19orf12, MACIR, ZNF92, NUDCD2, ANKRD46, OPA1, SDHAF4, TTL, TRIM44, FASTKD3, SNX10, MSH3, PEX26, RTN4,
MTERF1, FTCDNL1, LRRC8D, GUF1, ASAH2B, CNOT7, CHAC2, LARS2, PGBD4, SGPP1, MTHFD1, HBS1L, AP5M1, HSPA13, RB1, RABL3, KICS2, CCDC43, ASNSD1, ZBTB6, PHAX, CEBPZOS, GCLM, DCPH1, SNX4,
DNAJC16, DHFR, SFXN1, FARSB, TBK1, XIAP, NEK6, PFDN2, AVL9, TMEM167A, CDC40, CERT1, RABEP1, SEH1L, GPD2, PET117, ARL6IP1, SELENOT, G3BP2, ACTR2, VWC2L, EIF3J, CCDC25, LUZP2, LMBRD2,
UBE2K, PSMA5, SCOC, MRPS35, PAICS, TAF1A-AS1, ZBTB33, TRUB1, PRPS1, PTS, POMK, ZNF724, PNPT1, METTL21A, DNAJC7, GMFB, ACBD5, RPL7L1, TSLIG3B, PEX2, ESF1, NXPH1, RPP40, EPS15, WSB2,
ENOPH1, METTL2B, AP1AR, GPATCH11, STAM, PDE12, OLA1, C2orf69, B3GAT2, VAMP7, PNPO, COPS8, CYLD, LRRC40, KIF2A, PSTK, CLNS1A, ATPSCKMT, TRNT1, WDR7, STAU2, DENR, PTRH2, ZFHX4-AS1, MRPL3,
OTUD6B, WDR12, SAMD8, POLR3K, ALG10, GTF2H3, CDC42SE2, YWHAB, MAP2K4, YWHAG, TMEM33, SPRYD7, TMCC1-DT, B4GALT6, CPSF2, ZC3H15, SHOC2, FBXL19-AS1, STAT1, C6orf120, DARS2, MAP10, INIP, UCHL1, CHM,
SCRN3, WDR89, LTAP1, PSMD14, ABCE1, MTPN, EXOC8, ACSL4, RAB30, DTD2, CENPQ, C5orf22, SNRPD1, RNF157, PUS7L, ATIC, SLC9A7, VTA1, COA7, NAPG, SMG1P6, PDP2, HS2ST1, PSMB2, PPAT,
UBE2T, RNF6, NUDT21, AGGF1, NUDT3, MCM10, VMA21, CLTC, GSK3B, HAUS2, PFDN4, CASD1, BLOC1S6, MIR137HG, SPDYE3, NIPA2, PCMT1, ATP6V1A, SLC25A46, SPAST, UPRT, TRMT10C, TSNAX, BBS10, MAP2K1,
BLOC1S2, CISD2, GPR180, DNAAF2, ZFP69B, NME1, POMP, ATP1B1, PPA1, LYRM2, SRP9, VDAC1, NKAPD1, COA6, RRM2B, VHL, TPI1P2, PGM2L1, DCLRE1A, ZNF195, PLEKHB2, NKRF, LRP8-DT, MRPL44, EID2,
FSD1L, CPOX, SLC2A13, GTPBP4, TSN, SLC25A33, DCK, YWHAE, ANP32E, LIG4, STARD7, FAM199X, LCORL, RTCA, UBQLN1, USP14, ZNF485, C1GALT1, TAF13, ZMAT3, VCPIP1, AGPAT3, GCSH, TATDN3, INTS13,
GBE1, DDN-AS1, ELP3, HPRT1, MIGA1, PTP4A2, C1QBP, NLN, PIGF, RAP2A, BAG4, MBLAC2, TMED5, BOLA2, BRI3BP, RAB3GAP2, AASDHPPT, CDV3, PIGX, PAK2, LIMK1, GAPDH, PSMD12, GLO1, SUB1
